Disease: Oropharyngeal Neoplasms
Species: Rattus norvegicus
Database: Rat Genome Database disease ontology annotations
Description: Tumors or cancer of the OROPHARYNX.
Identifier: DOID:9000906
Synonyms: Oropharyngeal Neoplasm; oropharynx neoplasm; oropharynx neoplasms
Parent terms: is a Pharyngeal Neoplasms
Child terms with annotated genes: oropharynx cancer (116); Cutaneous Telangiectasia and Cancer Syndrome, Familial (1); Tonsillar Neoplasms (114)
Evidence codes: ISO sequence orthology

Genes annotated directly (5):
- Ndrg1 (N-myc downstream regulated 1): ISO from CTD PMID:22972152
- RT1-Ba (RT1 class II, locus Ba): ISO from CTD PMID:27749845
- RT1-Bb (RT1 class II, locus Bb): ISO from CTD PMID:27749845
- RT1-Db1 (RT1 class II, locus Db1): ISO from CTD PMID:27749845
- Tp53 (tumor protein p53): disease progression, ISO PMID:11072161

Further genes annotated to more specific terms (115):
- Sox11 (SRY-box transcription factor 11)
- Vcan (versican)
- Fgfr3 (fibroblast growth factor receptor 3)
- Nfib (nuclear factor I/B)
- Morf4l1 (mortality factor 4 like 1)
- Kdm6a (lysine demethylase 6A)
- Pcsk1n (proprotein convertase subtilisin/kexin type 1 inhibitor)
- Son (SON DNA and RNA binding protein)
- St3gal4 (ST3 beta-galactoside alpha-2,3-sialyltransferase 4)
- Fgf16 (fibroblast growth factor 16)
- Prkdc (protein kinase, DNA-activated, catalytic subunit)
- Notch1 (notch receptor 1)
- Uhrf1 (ubiquitin-like with PHD and ring finger domains 1)
- Fgfr4 (fibroblast growth factor receptor 4)
- H1f4 (H1.4 linker histone, cluster member)
- Aspm (assembly factor for spindle microtubules)
- Smarcb1 (SWI/SNF related BAF chromatin remodeling complex subunit B1)
- Fat1 (FAT atypical cadherin 1)
- Bcl11a (BCL11 transcription factor A)
- Isyna1 (inositol-3-phosphate synthase 1)
- Fgfr2 (fibroblast growth factor receptor 2)
- Smarce1 (SWI/SNF related BAF chromatin remodeling complex subunit E1)
- Ern1 (endoplasmic reticulum to nucleus signaling 1)
- Stat3 (signal transducer and activator of transcription 3)
- Mycbp (Myc binding protein)
- Mier2 (MIER family member 2)
- Aqp1 (aquaporin 1)
- Bcor (BCL6 co-repressor)
- Efhd1 (EF-hand domain family, member D1)
- Mycn (MYCN proto-oncogene, bHLH transcription factor)
- Jak3 (Janus kinase 3)
- Foxo3 (forkhead box O3)
- Uchl1 (ubiquitin C-terminal hydrolase L1)
- Arid4b (AT-rich interaction domain 4B)
- Gas2 (growth arrest-specific 2)
- Cntn6 (contactin 6)
- Krt5 (keratin 5)
- Arid2 (AT-rich interaction domain 2)
- Atm (ATM serine/threonine kinase)
- Gins2 (GINS complex subunit 2)
- Smc1a (structural maintenance of chromosomes 1A)
- Kansl1 (KAT8 regulatory NSL complex subunit 1)
- Kdm6b (lysine demethylase 6B)
- Cmtr2 (cap methyltransferase 2)
- Slc7a5 (solute carrier family 7 member 5)
- Jmjd1c (jumonji domain containing 1C)
- Pygb (glycogen phosphorylase B)
- Homer3 (homer scaffold protein 3)
- Brd1 (bromodomain containing 1)
- Xrn2 (5'-3' exoribonuclease 2)
- Slc24a3 (solute carrier family 24 member 3)
- Espl1 (extra spindle pole bodies like 1, separase)
- Bap1 (BRCA1 associated deubiquitinase 1)
- Fanca (FA complementation group A)
- Setd2 (SET domain containing 2, histone lysine methyltransferase)
- Nsd1 (nuclear receptor binding SET domain protein 1)
- Gucy1a1 (guanylate cyclase 1 soluble subunit alpha 1)
- Foxp2 (forkhead box P2)
- Myb (MYB proto-oncogene, transcription factor)
- Insrr (insulin receptor-related receptor)
- Map2k2 (mitogen activated protein kinase kinase 2)
- Maml3 (mastermind-like transcriptional coactivator 3)
- Kat6a (lysine acetyltransferase 6A)
- Igfbp2 (insulin-like growth factor binding protein 2)
- Top2a (DNA topoisomerase II alpha)
- Srcap (Snf2-related CREBBP activator protein)
- Mark2 (microtubule affinity regulating kinase 2)
- Sox4 (SRY-box transcription factor 4)
- Arid1a (AT-rich interaction domain 1A)
- Gas6 (growth arrest specific 6)
- Krt15 (keratin 15)
- Neto2 (neuropilin and tolloid like 2)
- Idh1 (isocitrate dehydrogenase (NADP(+)) 1)
- Magi1 (membrane associated guanylate kinase, WW and PDZ domain containing 1)
- Ep300 (EP300 lysine acetyltransferase)
- Crebbp (CREB binding lysine acetyltransferase)
- Hnf1a (HNF1 homeobox A)
- Mecom (MDS1 and EVI1 complex locus)
- Bcorl1 (BCL6 co-repressor-like 1)
- Slc3a2 (solute carrier family 3 member 2)
- Dtl (denticleless E3 ubiquitin protein ligase adapter)
- Erbin (erbb2 interacting protein)
- Marcks (myristoylated alanine rich protein kinase C substrate)
- Hras (HRas proto-oncogene, GTPase)
- Dapk1 (death associated protein kinase 1)
- Irx4 (iroquois homeobox 4)
- Dtx4 (deltex E3 ubiquitin ligase 4)
- Atr (ATR checkpoint kinase)
- Il17rd (interleukin 17 receptor D)
- Pdzk1 (PDZ domain containing 1)
- Serpinf1 (serpin family F member 1)
- Tlk1 (tousled-like kinase 1)
- Mtus1 (microtubule associated scaffold protein 1)
- Mga (MAX dimerization protein MGA)
- Jag1 (jagged canonical Notch ligand 1)
- Mir155 (microRNA 155)
- Cdh1 (cadherin 1)
- En1 (engrailed homeobox 1)
- Magi2 (membrane associated guanylate kinase, WW and PDZ domain containing 2)
- Fbxw7 (F-box and WD repeat domain containing 7)
- Kmt2c (lysine methyltransferase 2C)
- Wnt5b (Wnt family member 5B)
- Itgb4 (integrin subunit beta 4)
- Pten (phosphatase and tensin homolog)
- Fancm (FA complementation group M)
- Smarca2 (SWI/SNF related BAF chromatin remodeling complex subunit ATPase 2)
- Mybl1 (MYB proto-oncogene like 1)
- Atrx (ATRX, chromatin remodeler)
- Arid5b (AT-rich interaction domain 5B)
- Mlc1 (modulator of VRAC current 1)
- Brca1 (BRCA1, DNA repair associated)
- Pik3ca (phosphatidylinositol-4,5-bisphosphate 3-kinase, catalytic subunit alpha)
- Ccnd1 (cyclin D1)
- Ntrk3 (neurotrophic receptor tyrosine kinase 3)
- Rbfox2 (RNA binding fox-1 homolog 2)
